GO term: p38MAPK cascade
Species: Danio rerio
Database: Gene Ontology annotations
Description: A MAPK cascade containing at least the p38MAPK (MAPK14) MAP kinase, or Hog1 in yeast. It starts with the activation of a MAP3K, and the consecutive activation of a MPK2K and of p38MAPK. The cascade can also contain an additional tier: the upstream MAP4K. The kinases in each tier phosphorylate and activate the kinases in the downstream tier. The p38MAPK cascade is activated by stress signals, including hyperosmolarity, as well as by G protein-coupled receptors, growth factors, and cytokines, and results in cellular responses such as cell proliferation, cell differentiation, apoptosis and inflammation.
Identifier: GO:0038066
Synonyms: p38 cascade; p38 MAPK cascade
Parent terms: is a MAPK cascade
Aspect: biological process
Evidence codes: IBA biological aspect of ancestor; IDA direct assay; IEA electronic annotation; ISS sequence or structural similarity

Genes annotated directly (5):
- map3k4 (mitogen-activated protein kinase kinase kinase 4): involved in, IBA
- map3k5 (mitogen-activated protein kinase kinase kinase 5): involved in, IBA
- mapk14a (mitogen-activated protein kinase 14a): involved in, IDA PMID:10995439; IEA; ISS
- mapk14b (mitogen-activated protein kinase 14b): involved in, ISS; IEA; ISS PMID:10995439
- si:ch211-1i11.3 (si:ch211-1i11.3): involved in, IBA
